# GO0019725 cellular homeostasis

Organism: Mus musculus
Source: miEAA, miRWalk GO mature

microRNAs (2):
mmu-miR-124-3p, mmu-miR-758-3p
